Organism: Homo sapiens
Source: CellMarker 2.0
Tissue: Bone marrow
Condition: normal

Marker genes (3):
- HBA2 (hemoglobin subunit alpha 2): experiment (PMID 35260165)
- AHSP (alpha hemoglobin stabilizing protein): experiment (PMID 35260165)
- HBB (hemoglobin subunit beta): experiment (PMID 35260165)

Cell type: Erythroblast, Bone marrow
Cell Ontology: CL:0000765
Papers: Hematopoietic differentiation is characterized by a transient peak of entropy at a single-cell level. BMC biology 2022 (PMID 35260165)
